# phosphoprotein phosphatase activity

Organism: Schizosaccharomyces pombe
Source: Gene Ontology annotations
Aspect: molecular function
Evidence codes: IBA biological aspect of ancestor; IDA direct assay; IEA electronic annotation; IGI genetic interaction; IMP mutant phenotype

Catalysis of the reaction: a phosphoprotein + H2O = a protein + phosphate. Together with protein kinases, these enzymes control the state of phosphorylation of cellular proteins and thereby provide an important mechanism for regulating cellular activity.

Genes annotated directly (10):
- cdc25 (protein tyrosine phosphatase Cdc25): enables, IDA (has input cdc2; part of positive regulation of G2/M transition of mitotic cell cycle) PMID:22665807
- clp1 (Cdc14 family protein phosphatase Clp1): enables, IDA PMID:18951025; IEA
- dcr2 (phosphoprotein phosphatase): enables, IBA
- ibp1 (Cdc25 family phosphatase Ibp1): enables, IDA PMID:14508607
- ppa1 (serine/threonine protein phosphatase PP2A catalytic subunit Ppa1): enables, IMP PMID:2170029; IEA
- ppa2 (serine/threonine protein phosphatase PP2A catalytic subunit Ppa2): enables, IMP PMID:2170029; IEA
- ppb1 (calcium-dependent serine/threonine protein phosphatase calcineurin catalytic subunit Ppb1): enables, IDA (has input prz1) PMID:15657058; IDA (has input cdc15; part of positive regulation of cytokinesis, actomyosin contractile ring assembly) PMID:33357436; IEA
- ppe1 (serine/threonine protein phosphatase PP6 catalytic subunit Ppe1): enables, IGI with SGD:S000002205 PMID:8387356; IEA
- psr1 (NLI-interacting factor-like phosphatase Psr1): enables, IBA
- SPOM_SPBC1271.03C (NLI-interacting factor-like phosphatase family protein): enables, IBA

Genes annotated directly: enables, IEA (6):
pzh1, ssu72, pph3, ppa3, SPOM_SPBC3F6.01C, fcp1

Further genes annotated to more specific terms (16):
- azr1 (type 2C protein phosphatase Azr1)
- dis2 (type 1 serine/threonine-protein phosphatase catalytic subunit Dis2)
- nem1 (Nem1-Spo7 phosphatase complex catalytic subunit Nem1)
- pmp1 (dual-specificity MAP kinase phosphatase Pmp1)
- ptc1 (serine/threonine protein phosphatase PP2C catalytic subunit Ptc1)
- ptc2 (serine/threonine protein phosphatase PP2C catalytic subunit Ptc2)
- ptc3 (protein phosphatase PP2C catalytic subunit Ptc3)
- ptc4 (mitochondrial serine/threonine protein phosphatase PP2C catalytic subunit Ptc4)
- pyp1 (protein tyrosine phosphatase Pyp1)
- pyp2 (protein tyrosine phosphatase Pyp2)
- pyp3 (protein tyrosine phosphatase Pyp3)
- rtr1 (RNA polymerase II CTD phosphatase Rtr1)
- sds21 (serine/threonine protein phosphatase PP1 catalytic subunit Sds21)
- SPOM_SPAC10F6.17C (bifunctional phosphoprotein phospatase/)
- SPOM_SPBC17A3.06 (phosphoprotein phosphatase)
- stp1 (protein tyrosine phosphatase Stp1)

Identifier: GO:0004721
Synonyms: phosphoprotein phosphohydrolase activity; protein phosphatase activity
Parent terms: is a phosphatase activity; is a catalytic activity, acting on a protein
Child terms with annotated genes: protein serine/threonine phosphatase activity (22); protein tyrosine phosphatase activity (9); protein tyrosine/serine/threonine phosphatase activity (2); protein tyrosine/threonine phosphatase activity (1); MAP kinase phosphatase activity (6)
